# lactate transmembrane transporter activity

Organism: Rattus norvegicus
Source: Gene Ontology annotations
Aspect: molecular function
Evidence codes: IBA biological aspect of ancestor; IEA electronic annotation; ISO sequence orthology; ISS sequence or structural similarity

Enables the transfer of lactate from one side of a membrane to the other. Lactate is 2-hydroxypropanoate, CH3-CHOH-COOH; L(+)-lactate is formed by anaerobic glycolysis in animal tissues, and DL-lactate is found in sour milk, molasses and certain fruit juices.

Genes annotated directly (5):
- Slc5a12 (solute carrier family 5 member 12): enables, ISO
- Slc16a7 (solute carrier family 16 member 7): enables, ISS; IBA; IEA; ISO
- Slc16a1 (solute carrier family 16 member 1): enables, IEA; ISO
- Slc16a3 (solute carrier family 16 member 3): enables, IEA; ISO
- Slc5a8 (solute carrier family 5 member 8): enables, IEA; ISO

Identifier: GO:0015129
Parent terms: is a monocarboxylic acid transmembrane transporter activity
Child terms with annotated genes: lactate:proton symporter activity (2)
